Organism: Homo sapiens
Source: miEAA, miRTarBase mature

microRNAs (85):
- hsa-miR-8079
- hsa-miR-4753-3p
- hsa-miR-513b-5p
- hsa-miR-6875-3p
- hsa-miR-6849-3p
- hsa-miR-548e-5p
- hsa-miR-145-5p
- hsa-miR-5011-5p
- hsa-miR-3912-5p
- hsa-miR-3924
- hsa-miR-10b-5p
- hsa-miR-504-5p
- hsa-miR-7844-5p
- hsa-miR-4795-3p
- hsa-miR-374a-3p
- hsa-miR-603
- hsa-miR-3689b-5p
- hsa-miR-548m
- hsa-miR-574-5p
- hsa-miR-125b-2-3p
- hsa-miR-4789-3p
- hsa-miR-18a-5p
- hsa-miR-6809-3p
- hsa-miR-4303
- hsa-miR-510-3p
- hsa-miR-3689e
- hsa-miR-587
- hsa-miR-4457
- hsa-miR-548ax
- hsa-miR-1272
- hsa-miR-5680
- hsa-miR-4659a-3p
- hsa-miR-6715b-3p
- hsa-miR-3927-3p
- hsa-miR-10a-5p
- hsa-miR-223-5p
- hsa-miR-26a-1-3p
- hsa-miR-6840-3p
- hsa-miR-297
- hsa-miR-1277-5p
- hsa-miR-15b-3p
- hsa-miR-7977
- hsa-miR-5692a
- hsa-miR-1245b-5p
- hsa-miR-4650-3p
- hsa-miR-548ao-5p
- hsa-miR-4778-5p
- hsa-miR-1225-3p
- hsa-miR-362-3p
- hsa-miR-511-3p
- hsa-miR-6867-5p
- hsa-miR-8062
- hsa-miR-4789-5p
- hsa-miR-3689f
- hsa-miR-190a-3p
- hsa-miR-607
- hsa-miR-3941
- hsa-miR-1245a
- hsa-miR-5195-3p
- hsa-miR-126-5p
- hsa-miR-1295b-3p
- hsa-miR-4729
- hsa-miR-4329
- hsa-miR-548p
- hsa-miR-6507-5p
- hsa-miR-5186
- hsa-miR-6761-5p
- hsa-miR-8485
- hsa-miR-3689a-5p
- hsa-miR-3668
- hsa-miR-942-5p
- hsa-miR-4646-3p
- hsa-miR-5696
- hsa-miR-4659b-3p
- hsa-miR-6831-5p
- hsa-miR-2355-3p
- hsa-miR-130b-5p
- hsa-miR-567
- hsa-miR-329-3p
- hsa-miR-5580-3p
- hsa-miR-26a-2-3p
- hsa-miR-1233-3p
- hsa-miR-3142
- hsa-miR-7848-3p
- hsa-miR-4251

microRNA set: CSRNP3
